hippocampus (part 1 of 2)
Homo sapiens, Harmonizome dataset HPA Tissue Protein Expression Profiles

A curved elongated ridge that extends over the floor of the descending horn of each lateral ventricle of the brain and consists of gray matter covered on the ventricular surface with white matter; The hippocampus is a part of the temporal lobe, which has a well established role in learning, memory and emotion. (BRENDA Tissue and Enzyme Source Ontology, BTO_0000601)

Set type: tissue
Association: protein-tissue associations by differential expression of protein across tissues
Measurement: protein expression by immunohistochemistry

High expression (458):
KRI1, PPP3CB, SPARCL1, SRPK2, PRDM2, KCNIP4, RBMX2, EFCAB11, CCDC42, LOC102724825, MARCHF6, S100B, MTG2, AK5, NDUFAB1, COX18, PEAK3, UNC80, FAM180A, NOC4L, SOX4, SLC35E3, NUP88, ALDOC, KCNQ2,
B3GNT6, ACIN1, LHX9, RALGAPA1, APOBEC4, GARIN2, RRP1, TSFM, SERPINI1, NOS1, CELF5, WDR45, CCNC, SCG3, SLC26A4, B3GNT1, MBP, CARNS1, QDPR, NRGN, ROCK2, ASIC4, GRIA2, APLP1, THSD7A,
GFAP, NSMF, SLC1A6, ICAM5, NECAB1, CYB561D2, SLC1A2, SUPT3H, CSK, GRIN1, ABL2, OMG, SGPL1, WASHC2C, WASHC2A, MPG, PLCB1, CAMKV, KCNK13, OLIG2, DNM1, RHBDD2, CBS, ERMN, SH3GL2,
RTN3, DLG5, NUP54, HOMER1, TPPP, THAP3, CEND1, ENO2, GAP43, SKP1, B4GALNT1, CD163L1, ZNF512, MRAP2, ZSWIM5, KIAA0513, HS3ST1, MIMS1, ANXA2R, IQCN, ELAVL4, ENDOG, ACAA1, PRRT4, CPT1C,
FGF13, SMU1, CALU, ATP11B, SORT1, CCSAP, LYLDT1, ANKLE1, GABRA6, PIGL, PPP3CA, PHLDA2, PLXNB3, MATCAP2, PRKCZ, FABP7, MZF1, F5, BASP1, INA, FXYD1, GALNT17, SEMA6B, CISD2, CDK15,
L3MBTL2, TCTN1, SLC10A4, PCDHB2, MOAP1, KCNIP3, NTF3, EDIL3, CTSD, ACOT7, CRADD, LMNB2, SEZ6, TMEM87A, C1orf50, CHRM1, IGDCC4, ANKFY1, KIRREL1, IMMP1LP2, NLGN1, CAMK4, SOWAHC, RAP1GDS1, KIRREL3,
IRS1, FAM43B, KAZALD1, CPN2, RPS3A, RHOD, GIMAP5, SLC5A9, ATP6AP2, MTF1, ARNT2, KCNH8, CDS2, MT3, PPP1R13L, NEURL1, PSMD14, MAPK8IP3, TRIM2, PPFIA3, RNF41, ZNF132, UGCG, TECPR2, SOX10,
ATP2B2, DGAT2L6, PDE8A, VAMP4, SNRPN, PFDN1, ELMO1, CALB2, MAPRE2, ASCL1, CNP, GMDS, RGS7, TXNL1, VN1R2, CORO2B, NLGN4Y, NLGN4X, NLRP1, RHOA, MAPT, ZNF674, STX1A, C6orf89, SDCCAG8,
ZIC1, TSLIG3B, GPR61, MS4A12, PWWP3B, COLGALT2, PCDH10, ALDH1L2, ZNF311, SAMD4B, NPTXR, HCK, PSAT1, TSPAN3, SEPTIN3, LRIF1, HEY1, PRKRA, XPO7, CACNB4, GATD1, AMPH, PRKAR2B, ATXN2, LMO2,
DENND1A, CELF4, MAP6, ZNF653, TMEM35A, LYPD6, OR4N4, ST8SIA5, GPRC5A, TRIM36, SNX19, DNAJC6, CLEC2L, ATP6V1D, AMER2, NFKBIL1, DRAP1, ZNF783, MAP1LC3B, MAP1LC3B2, STXBP1, CTNND2, STK10, TICAM2, TMED7-TICAM2,
DSCAM, DGKQ, APLNR, H2AX, ZNF711, SPOUT1, USP12, USP46, P2RX1, LINC02868, NACAD, LRIG1, ATP9A, RTN4, PSMD7, GATAD2B, CDC25C, PCDHB15, SIGLEC14, HSPA2, GIMAP2, SMARCA1, WDR4, ZBTB49, PIK3R3,
DLG4, KHDRBS2, HRAS, HPCA, S100P, SNCB, NECAB2, KCNA3, FAM81A, NSG2, BCAP29, EMC4, ST3GAL2, ZDHHC17, DCLK1, LOC100507353, XKR9, RPL13A, NPAS4, NCDN, ZNF83, ZNF423, BATF2, EPDR1, CALN1,
LDB2, IGSF21, GRIK3, CDKN1B, KCNK2, HHLA2, BARD1, MAPRE3, CFC1, ARHGEF17, CAMK1D, ZDHHC8, GRM5, DACT1, NR3C2, CNNM4, ZSCAN22, CDKN2D, PPP2R1A, POU6F2, PPFIA4, FGFR3, ATP1B2, QKI, PAPOLG,
SNAP91, PTPRN, ZMPSTE24, CBLL2, AURKA, ZNF699, PCDHGB6, PCDHGB4, PCDHGA8, PCDHGA12, PCDHGB7, PCDHGB1, PCDHGA11, PCDHGA3, PCDHGA2, PCDHGB2, PCDHGC3, PCDHGA10, PCDHGC4, PCDHGA6, PCDHGC5, PCDHGA7, PCDHGA9, PCDHGA5, PCDHGA4,
ADNP2, USP7, ITPR1, CT83, GLTPD2, PCDHB7, NR2E1, ELAVL3, TRPV4, SLC6A17, CA10, ERLEC1, NDRG4, PRDM6, CLDN11, KAT14, HCRT, POLG2, PRKCA, MAPK1, SUGP2, RTL5, CNGA2, ZNF396, FSCN1,
DLGAP3, ADAP1, CRELD2, NEO1, ADRA1A, RFC1, DPYSL5, IGF2BP3, SDK2, SYVN1, LUZP2, HYPK, EMX1, ADGRG5, MEF2C, PPIE, PARP10, LINGO2, LINC02908, OPALIN, GAD1, ANO7, PSIP1, ATP1A2, SERPINF1,
PRC1, GAS7, MED16, FMNL3, NOVA2, PTGS1, SYT8, SPIB, FBRSL1, MFSD11, WDR18, SAMD14, NDRG2, S100A1, SMIM13, CRYM, SLC1A3, LIPT2, ID4, DDX54, IFT27, RPL38, CEP19, RAB5IF, CELF2,
RBM28, NOP2, TMEM31, CFAP92, BCLAF3, PADI2, CPXM1, GDNF, ADO, FLOT2, CAPNS1, RP9, SHISA2, PMF1, PLEKHG5, LOH12CR2, HDIP1, SPHKAP, AP2M1, PDIA4, ASTL, NOCT, RBM45, FAT1, VAV3,
GAB2, CCT5, CFAP47, MOB3A, MOB3C, MOB3B, MAP1LC3A, MIA

Low expression (3259):
SNX31, ZBED4, SLC22A24, PHLDB3, TRAIP, NOL7, CCDC140, ZNF296, SUCLG1, LAGE3, UBE2W, TBCA, THG1L, CCDC91, PTGES2-DT, DEUP1, CD244, FIGN, LGI3, CYP7B1, MYOG, SAMD10, AZI2, DDX19B, ADARB2,
RAB3GAP1, PHF11, TADA2B, ANKHD1-EIF4EBP3, ANKHD1, MARF1, SLC51B, MAP2K2, TNFRSF11B, STARD8, PLCB2, UBQLN1, SYMPK, HEY2, SPAG9, CDK4, CPZ, NARS2, TRIM31, ESCO1, LIG1, C10orf71, REV1, TPBG, PM20D2,
SLC6A8, ERCC5, TBC1D5, STAM2, RERGL, EGLN1, ZNF792, BAZ1A, CRBN, LYSMD3, GLRX5, ZNF709, KCNMB1, ZNF776, VN1R4, TCF21, PALMD, EID1, FYCO1, PCDHGA1, ATAD3B, ATAD3A, ING5, FSBP, SCRN2,
FCHSD1, ACOD1, THRA, DMBX1, CYP2U1, TTC12, N4BP3, ZNF646, KLHL38, PRDX5, FCHO1, TPRN, CTTN, TBX18, RPUSD2, TAF4, FBLN7, ZNF570, DEXI, CLIP1, BICDL2, CPSF4L, RUFY1, EIF3B, FGD4,
ZFYVE27, CCDC12, ODAD1, CARF, PCBD2, IZUMO3, FAM53C, DDIT4, OPHN1, ENTR1, TMF1, SNX21, MLST8, LOC100507670, DSTN, ZFP90, ZBTB8A, TNS1, MBD2, LSM12, PGK1, FHDC1, C19orf38, HDAC9, LRRC8C,
STK36, TMBIM1, PIGY, FARP2, AASDH, LMTK2, ZNF827, ISCA2, GBP4, CFAP36, ANKZF1, FUZ, COPRS, COQ8A, CCPG1, ANKRD24, TNXB, MED1, LGI1, GRPEL1, FSTL4, LRRC25, TGDS, FMO1, SERINC2,
TOR1AIP1, HGSNAT, SLC67A2, NYAP2, QRICH1, SKA1, NECTIN3, CREBBP, HS1BP3, ZGLP1, PDZRN3, MBD1, TAFAZZIN, VCL, MOK, LOC102723646, UQCC3, TMEM9B, TRIAP1, ZAR1L, GPATCH2L, MICOS13, ARL2, REXO2, N4BP2,
CNOT8, TNFRSF10B, OR10AD1, NLRP7, GPR173, MIF4GD, LGSN, ZNF638, DENND6B, RANBP1, ZBTB45, TFPT, S1PR1, MAML2, FUBP3, MRPS23, CD151, CHCHD2, ZNF569, ACTN4, BIVM-ERCC5, TTC31, C12orf43, TEX22, MPND,
CENPE, APOL5, LRRC72, UTP23, REDIC1, RSPH14, ERCC1, LAMTOR2, SLC24A2, ADI1, NPY5R, SMPDL3A, RIC1, DDO, MMP2, GORASP2, INTS10, CHST12, CREBL2, ELF2, PHLDB2, PCDH18, ANXA3, ESRP2, TMC7,
TRIM66, ZFPM2, ZBTB17, COX11, FOXP1, TBC1D21, TYK2, GSPT1, TRAPPC12, TACC2, JMJD6, METTL21C, PELI1, PELI2, DUS3L, USP22, TPH2, MTRR, PINK1, ARRDC4, EFCAB5, GPKOW, NOSIP, ZGPAT, ZNF70,
NTPCR, HECTD2, FHL5, SPEF1, DUOXA1, CHST2, TUBGCP3, STX4, CCDC7, UMPS, CMPK1, LY75-CD302, SLC7A5, SH3GL1, MAD2L2, CFAP157, RBM18, CFAP299, HNRNPAB, SPICE1, PPM1G, MTREX, EIF4EBP3, HEMK1, ZRANB2,
MYH15, SLC9A5, GPER1, KCNN2, RANGAP1, DNAJC18, AP4B1, ARPIN, SERPINA7, HTRA3, PCNP, BORCS5, S100PBP, IL40, AREG, SPPL2A, STAT3, TMEM50B, RAB11FIP2, VRK3, WDR33, DNAJC5, LOC102724054, NYNRIN, KIF13A,
SHARPIN, FXYD5, NOPCHAP1, ZBTB1, POLR2B, WDR55, IGSF22, OTUD4, DNAJC3, SFMBT1, MFNG, ZNF322, FOXO3, NPR1, OR6K3, CREB3L4, ATP7B, TMEM45A, BBX, TEX14, PLEKHA7, CCDC68, ITFG2, TMPRSS11F, PCMTD2,
POLR3B, C1QTNF1, NAIP, RCC1, CCDC112, INTS12, PHKA2, ANAPC16, RAD51AP2, TET3, TIFA, FAM25C, FAM25A, MLPH, ZFP57, RTKN, IST1, GSR, DRC4, ACD, TMEM131L, ZBTB37, ZNF474, SPATA31G1, SLC6A7,
RBBP5, AK2, CYP1B1, TUBGCP4, DNAJB1, LRRC39, AARS2, LRRC17, TDRKH, ENSA, ABCG8, FAM111A, SLC16A3, GOLPH3L, MRPL47, ZC3HAV1, TC2N, DNMT3B, REPIN1, ZBTB14, GALNT10, KIF22, PHF3, PIP5K1B, CCDC138,
YBEY, GAREM1, SVBP, PHF7, KRT38, MRTFA, CAPZB, HBS1L, REXO1, PCOLCE2, PRMT7, P2RX2, ZFP28, CELSR2, CYBRD1, COBL, IGSF9B, CATSPER2, FAM186B, RASGRF2, CENPM, JUND, SPON2, MOSPD3, DDX60,
CCS, ETV3, MTO1, KLF17, NDUFAF2, ARHGAP1, TNIP2, EPHA7, RILPL1, IL15RA, IQCK, ATP1B3, LOC101929849, SYTL2, TTF1, TCEA1, DGLUCY, HTR7, CHIT1, HOXA4, POU6F1, SLC12A4, SETD6, LRCH3, OSBP,
HOXC8, RNF113A, PHF1, DNAJC7, SLC7A6OS, TMC2, SMYD2, ILRUN, IRAK1BP1, NEK1, TUBG2, RNF181, CCDC89, SRRM2, ZP4, MMAA, CUTA, ZNF749, AARD, GTPBP1, ERC1, SERPINB5, BRCA2, CCDC27, ZBTB5,
ZC2HC1C, TMUB2, MIER1, FUOM, AURKAIP1, DHRS7C, PHF10, GCSAML, CIP2A, RAMAC, COLEC11, DCAF4, DAPP1, PRPF18, HGH1, ACHE, HPS4, SQSTM1, FRMPD1, CCDC85B, YAP1, GAL3ST4, VSTM2A, C19orf47, ZNF414,
MRPL19, KHDC4, TOR3A, MMP24, LIMS4, LIMS3, LIMS1, ZNF740, LMNTD1, ZBTB34, TBC1D24, GTPBP2, MTMR3, CASP5, VCF2, RIOK2, BTNL9, ZNF438, FAM89A, KHDC3L, PODNL1, RPIA, TIMM44, DTX3L, LTN1,
CASP8, OVCH1, KRTAP8-1, CTNND1, SBNO1, GRIA3, MIR224, CDCA5, SAC3D1, RPAP1, NEDD4, RELA, SLC1A5, UCP3, EPCIP, KHDRBS1, RGCC, GTPBP4, TRIM16, PPIH, HMX2, MS4A6A, SOCS6, IGF2BP2-AS1, HDAC6,
TPD52L2, NAV2, CRY2, SREK1, CNNM3, RNF128, ATG12, STX19, PGD, GPATCH8, RHBDF2, SPATA24, SVIP, DZANK1, ZNF470, RNF135, TBC1D15, CCHCR1, PRAME, QTMAN, LOC101060399, GRIP1, DENND2A, SPATA31D4, NT5C3B,
RANBP3L, NT5E, ACSL1, ANAPC15, PLA2G10, CRTAP, NSG1, NCBP1, MRAS, HDAC1, H1-3, SUPT20H, SLC7A2, DUS2, TMEM225, ZNF830, STOML3, FNDC4, HIBCH, OSBPL11, LGALS9, LENEP, TCIRG1, CARMIL2, SURF2,
DNMT3A, DPH5, DNAJC12, GRTP1, RABGGTA, YJU2, NAP1L1, ZNF644, TCHH, CMKLR2, KCNA5, NECTIN2, SAMD4A, USP17L21, USP17L22, USP17L20, USP17L2, USP17L5, USP17L24, USP17L19, USP17L17, USP17L15, USP17L13, USP17L12, USP17L11,
USP17L10, USP17L18, ADGRG1, EIF4G1, EME1, CD300LD, PMCH, GANC, FSTL5, PEX39, CMPK2, NSFL1C, RNF207, TRIM59, NMNAT3, GDPD3, KDM6B, SYTL3, SNX9, RSKR, SRF, FER1L6, PRDM11, LINC01548, BRMS1,
MEX3D, DDX11, NELFB, RESP18, SIRT3, SMC4, CALM2, TRAK2, KCNIP1, SNX11, RGS4, TIGD7, PTAR1, CABCOCO1, JPT2, KCNE4, PAXX, PRODH, ZNF300, ABCA5, ATP5IF1, NR2C2AP, CIBAR1, KLHL26, DEAF1,
ZNHIT1, ZNF22, MINDY4, F2R, DCTD, OBSCN, BTAF1, ZIC3, ANKRD27, FEM1B, PPHLN1, SENP8, LGMN, MINDY1, IL7, MASP2, PDS5A, FJX1, ING4, NOA1, MINDY2, MAOA, LRMDA, ZNF501, RASSF4,
UNC45A, SYT17, CDC42BPB, HTR5A-AS1, VPS37B, SAMD11, CHMP1B, TRPM7, MEAF6, HDGF, USP47, PIEZO2, ARL5A, ARL5B, ZNF329, PLEKHS1, RIC3, COL12A1, CNBD2, ASPSCR1, ZNF696, INPP4B, PMM2, SOWAHB, SLC4A8,
MDC1, PPIL3, GGCT, MIB2, VAMP8, ACOT9, ZNF160, CORO1C, TCAF2, TMEM266, ZNF618, TCEA2, FIGNL1, ISG20L2, LGALS12, GTPBP3, SLC30A2, F11R, CRYBG1, KCNG2, PAGR1, ATP6V0A2, CBR3, TRIM58, RITA1,
COPG1, ELMOD3, CIMIP2A, ZNF260, DCPS, PCBP2, OFCC1, GCC1, SHPRH, PIN4, POLR3E, CHMP7, C10orf62, DHODH, WDR88, BACC1, DALRD3, BORA, PRMT6, CAP1, DSTYK, GPSM1, RASA3, CASP2, VMA22,
DPP3, UTRN, CFAP90, CYP2R1, ST3GAL6, PTPRF, CCDC150, STRAP, CPNE7, PRDM10, CCKBR, FYB2, GPALPP1, C5orf63, PPP1R8, ACTR6, PROSER2, BTNL2, NEK5, ZNF451, CCDC61, FLRT3, PDSS2, GUCY1A1, ENHO,
RAB25, UBE2I, RPUSD1, WASHC4, RBBP8, RASGEF1C, PITX1, DIDO1, ARMC8, REST, GABPB2, LRRC57, GTPBP8, RAD9A, PDLIM5, PHLDB1, FERMT2, SUMO2, BNIPL, NFATC4, SERTAD2, MAP10, ADAD1, TIGD3, EIF3A,
MCM3AP, C21orf91, YIPF2, KHSRP, ZCWPW2, BFSP1, STAT6, AUP1, PRIM1, PTPN1, GMEB1, ERBB3, DEPDC1B, ECHDC3, TTPAL, DHX36, RHBDL1, HDX, RNF14, TNFRSF10C, NSUN7, GGA2, EHF, PCLO, FLII,
IQCH, PSTK, STOX1, DNAAF2, ZDHHC9, SPRY2, GSDMD, TRIM49C, HSCB, PDZRN4, MRPL24, LMNTD2, ZNF165, CCDC141, PFDN2, FSD2, BET1L, GLRX3, CHPF, RBL1, FBXO31, PLXDC1, PEPD, AACS, TMPRSS11B,
ADGRD1, RIN1, LIN54, LRRIQ1, LCN12, GNA12, NDUFAF4, RAB35, ALX1, CALCOCO1, RABL6, SAR1B, RNF141, C11ORF48, DEMA1, ARMCX1, IKZF2, MUM1, ARHGEF15, AJAP1, PTTG1IP, IDI2, CREB1, ANAPC4, FCSK,
MMUT, UCHL3, CTSZ, ANAPC10, ZNF484, ZNF717, ADCY3, VPS26A, BSDC1, MYO1H, ZNF620, RAB9B, PRR7, LRRC4B, KRTAP24-1, SFXN5, DISP3, ZPR1, STEEP1, ETFDH, MRI1, ARHGEF38, OR10Q1, ZNF362, PACSIN2,
TBX22, TMEM170B, EVI5L, GLIS3, RIGI, LSS, TULP2, NPR3, NCBP3, PHF14, SLC4A5, ZNF502, WWTR1, PIK3C3, SHLD2, TRIM17, ARHGEF28, UBR1, FEZ2, BRD7, PHACTR3, C2orf80, ARL13B, SLC35D2, HPDL,
PIGA, BCAT2, GPR176, ANO6, TREM1, SPAG16, CEBPB, DCXR, ATIC, EXOC3L4, RNASEK-C17orf49, SEC62, ABCC11, CCNT1, SETD4, POM121L12, TJAP1, SERINC5, ANKRD39, RTL4, YY2, HOGA1, C3orf62, CPT1B, PPP1R14B,
MMP26, GCNT4, MYCBPAP, SEPTIN10, LINC02694, XRN1, ANXA9, RABIF, PNMA6A, RNF24, RHOT2, PLS3, CRACR2A, STAC2, ZNF530, NOAZFP, ZNF787, SIPA1L2, TCEAL1, DQX1, DDB2, AKAP19, SCRG1, USP24, HAUS6,
C1orf159, RHBDD1, THAP9, TECPR1, KLC4, RBP5, GPBP1, ARCN1, NUB1, SUCLG2, UFSP2, NCKAP5L, SARNP, KRT86, MTFMT, CBX8, GPD1, PTTG2, CHCHD5, C15orf62, HSPA1A, THBS1, ZC3H15, STXBP6, FKBP10,
PRORP, GBE1, CUL1, TXNDC9, NCAPD2, CEACAM21, GP6, RALGAPA2, PAX3, MRPL21, TIMM29, HADH, CLK1, POGLUT2, FAM171A2, IREB2, MRPL58, BMPR1A, TSPAN15, TRIM15, INPPL1, MRPL20, NWD1, MRPS34, HECTD4,
TDRD9, SYT10, GLIPR2, SUMO1, HIRIP3, ITGA2, LDOC1, ST18, SH3BP5L, XYLB, EXTL2, VASP, FGR, SAXO5, RBMS2, TTC23, APH1A, MRPL51, TCTA, ADAMTS14, ADPGK, SYPL2, POLB, EMC8, SPATA2L,
LRRC1, PIK3R4, POLR2G, ZDHHC24, RNF149, RASL11A, MLYCD, ANKRD13D, OOSP1, ZW10, TMEM233, TMEM215, PRUNE2, ESAM, NFKBID, DNAJC9, BORCS8, PLK1, NIBAN2, RNPEP, MGMT, ANKRD37, DENR, GRAMD2A, NKPD1,
ARL6IP4, EIF4H, ZNF45, SH3BP2, CAPN8, GSX1, NAMPT, PRR12, DHX16, SIGLECL1, U2AF2, ABCA1, ARHGEF5, PYROXD2, FIP1L1, HMGB2, POLR2H, BCKDHA, FAM149A, ST6GALNAC1, PPAN, NUDT6, XKR6, DHRS3, TSR1,
MTIF3, RPS15, PACC1, ZNF596, HSPB1, SMC3, LRRFIP2, MALSU1, DAPK1, EDC3, R3HDM2, GABPA, ARHGAP18, FICD, PPM1M, NUP42, MYO6, SRPK1, TRMT5, KCNH3, RETREG3, SCO1, POLD3, OR8K1, RNPEPL1,
NANOS3, MYL5, KLHDC2, SLC4A11, FBRS, SPINDOC, FAAP24, MAPK1IP1L, GARIN5A, VGLL4, CLDN12, EIF2B4, KRT23, SELENOS, BLTP3A, LOC728763, BST2, SDHAF3, PAOX, PLEKHG2, BABAM2, SLC25A26, SMAD9, B9D1, SYPL1,
PPDPF, RBM6, ADK, ROBO2, SRARP, CSMD2, POLD1, ZNF677, AHCY, UQCC4, ZBTB9, FCHSD2, GPR139, TNFRSF13B, HNRNPLL, MGRN1, NOBOX, PTCH1, EXOC6B, NODAL, CREB3L3, ADRM1, HENMT1, TTC4, DDX6,
CEP78, ASB13, SLC4A1AP, UAP1L1, KRT40, REM1, SNAI2, C2CD4B, NDUFAF3, F8, GEMIN6, POLR2D, GTF2B, ASCC3, ATP5MC2, DIAPH2, ZKSCAN7, ZNG1A, FLNB, MKX, PKP4, MON1B, ALKBH1, FAM47B, KRT24,
PHAF1, LOC100509620, PREX2, UCP1, SCP2, RPP25, ZBTB41, SP6, ANKRD30B, RAVER1, MVB12A, PTRHD1, BTN3A2, ANKRD34B, ZSCAN16, INTS8, RPS5, ASTN2, PAF1, TELO2, AMFR, SERPINB12, COX15, STIM1, DHRS9,
DNAJC4, KIF11, PDCD4, P2RY11, PPAN-P2RY11, MIS18BP1, ENOX1, COA3, CLYBL, CDKL2, PLD4, ZNF267, ZNF672, ABHD10, GIPC3, ZNF707, MSH4, NXF1, C6orf52, UXT, UBE2L6, AP4S1, STAT5B, STK16, PTPRD,
CHCHD3, FOXK2, PPM1F, DIS3L, ETNK2, RMND5B, ANKAR, FBXL4, DAPL1, NEMP1, ATP2A3, CCDC144NL, REPS1, SQOR, MRPS11, MACC1, RNF146, EIF2B2, SZRD1, DERL3, GNAT2, TPCN2, RGS22, ITGA3, ZNF626,
CCDC14, NOS2, COG4, SIPA1L3, NELFA, STAMBPL1, IFNAR1, DLG1, TBC1D19, DMAC2, PAFAH1B2, OSBP2, GEMIN5, JHY, KIAA0753, NENF, ANKRD20A2P, ANKRD20A4P, PIH1D1, MNMIP1, IPO8, FBXW5, DKK1, ECT2L, CCDC121,
TNK2, C19orf44, EHBP1L1, KCNH2, RSPRY1, DHH, NDUFV3, SPANXA1, SPANXD, SPANXC, SPANXB1, ATG4A, NYAP1, FLVCR1, CNOT1, SRPX2, MTPAP, CEP85, LEMD2, FAM229A, MRPS16, SMIM20, SLC11A2, ITGB6, NKX2-8,
ATP2B4, ZNF48, CCDC9B, MTNAP1, FIBIN, TGM5, CPEB1, GSC2, SLC22A16, MOCS1, NEK3, DDIT4L, TAF9B, ANKRD17, TIPE3, ASAP1, MGST2, PKN1, TIMM17B, S100A11, MIS12, C8orf48, ZNF213, CLASRP, ATF7IP,
VPS33A, C2CD3, PCDHB5, GSTCD, SYNE2, HINT2, CUX2, NPRL2, LYPD2, SH3D19, C1QL2, CCNP, VAV2, PGPEP1, SLC6A13, CCDC152, COPA, DFFA, CPA5, POLQ, QRFP, ANKS1A, SHISA6, PPEF1, NCOA5,
P3H1, ELOVL2, AARSD1, INPP5B, CIMAP2, DBX1, TMEM139, FHL2, PHOSPHO2, CEP104, H6PD, PUS7, ADAM29, DZIP1, BACH2, KERA, BRD3, FRY, OTUD7A, ZFP36L2, ZFP41, PCARE, CNTNAP1, PARP16, MYO18A
